iModulon: Purine iModulon
Species: Escherichia coli K-12 MG1655
Database: iModulonDB, dataset modulome
Regulator: PurR+ppGpp
Function: Purine transport and biosynthesis
Category: Nucleotide Metabolism
Overlap with the known regulon: precision 45%, recall 71%
Method: independent component analysis of an RNA expression compendium
Expression variance explained: 1.31%

Member genes:
- purK (b0522): 5-(carboxyamino)imidazole ribonucleotide synthase [Nucleotide transport and metabolism]
- purE (b0523): N(5)-carboxyaminoimidazole ribonucleotide mutase [Nucleotide transport and metabolism]
- folD (b0529): bifunctional 5,10-methylene-tetrahydrofolate dehydrogenase/ 5,10-methylene-tetrahydrofolate cyclohydrolase [Nucleotide transport and metabolism]
- pyrD (b0945): dihydroorotate dehydrogenase, type 2 [Nucleotide transport and metabolism]
- pyrC (b1062): dihydroorotase [Nucleotide transport and metabolism]
- purB (b1131): adenylosuccinate lyase [Nucleotide transport and metabolism]
- add (b1623): adenosine deaminase [Nucleotide transport and metabolism]
- purR (b1658): DNA-binding transcriptional repressor PurR [Transcription]
- ydhC (b1660): putative transporter YdhC [Amino acid transport and metabolism]
- menI (b1686): 1,4-dihydroxy-2-naphthoyl-CoA hydrolase [Secondary metabolites biosynthesis, transport, and catabolism]
- ydiJ (b1687): putative FAD-linked oxidoreductase [Energy production and conversion]
- purT (b1849): phosphoribosylglycinamide formyltransferase 2 [Nucleotide transport and metabolism]
- purF (b2312): amidophosphoribosyltransferase [Nucleotide transport and metabolism]
- cvpA (b2313): colicin V production protein [Function unknown]
- purC (b2476): phosphoribosylaminoimidazole-succinocarboxamide synthase [Nucleotide transport and metabolism]
- purM (b2499): phosphoribosylformylglycinamide cyclo-ligase [Nucleotide transport and metabolism]
- purN (b2500): phosphoribosylglycinamide formyltransferase 1 [Nucleotide transport and metabolism]
- glyA (b2551): serine hydroxymethyltransferase [Amino acid transport and metabolism]
- purL (b2557): phosphoribosylformylglycinamide synthetase [Nucleotide transport and metabolism]
- ygaZ (b2682): L-valine exporter subunit YgaZ [Amino acid transport and metabolism]
- yqeC (b2876): uncharacterized protein YqeC [Cell wall/membrane/envelope biogenesis]
- mocA (b2877): molybdenum cofactor cytidylyltransferase [Function unknown]
- gcvT (b2905): aminomethyltransferase [Amino acid transport and metabolism]
- serA (b2913): phosphoglycerate dehydrogenase [Amino acid transport and metabolism]
- tsgA (b3364): putative transporter TsgA [Carbohydrate transport and metabolism]
- tusA (b3470): sulfur transfer protein TusA [Translation, ribosomal structure and biogenesis]
- xanP (b3654): xanthine:H(+) symporter XanP [Nucleotide transport and metabolism]
- adeP (b3714): adenine:H(+) symporter [Function unknown]
- yieH (b3715): 6-phosphogluconate phosphatase [Function unknown]
- rhtC (b3823): L-threonine exporter [Amino acid transport and metabolism]
- purD (b4005): phosphoribosylamine--glycine ligase [Nucleotide transport and metabolism]
- purH (b4006): bifunctional AICAR transformylase/IMP cyclohydrolase [Nucleotide transport and metabolism]
- ghxP (b4064): guanine/hypoxanthine transporter GhxP [Function unknown]
